Organism: Mus musculus (genes given as human orthologs)
Source: Harmonizome dataset MPO Gene-Phenotype Associations
Set type: phenotype
Association: gene-phenotype associations from phenotyping studies of knockout mice
Measurement: association by various assays depending on phenotype

Genes (29):
- SCN5A (sodium voltage-gated channel alpha subunit 5)
- HADHB (hydroxyacyl-CoA dehydrogenase trifunctional multienzyme complex subunit beta)
- MMP7 (matrix metallopeptidase 7)
- IGHMBP2 (immunoglobulin mu DNA binding protein 2)
- SYNE1 (spectrin repeat containing nuclear envelope protein 1)
- LMNA (lamin A/C)
- AKAP10 (A-kinase anchoring protein 10)
- EYA3 (EYA transcriptional coactivator and phosphatase 3)
- SLC30A5 (solute carrier family 30 member 5)
- VEGFB (vascular endothelial growth factor B)
- EPHA3 (EPH receptor A3)
- NKX2-5 (NK2 homeobox 5)
- EGFR (epidermal growth factor receptor)
- EMD (emerin)
- TBX3 (T-box transcription factor 3)
- DMPK (DM1 protein kinase)
- SP4 (Sp4 transcription factor)
- GJD3 (gap junction protein delta 3)
- MIR208A (microRNA 208a)
- CACNA1G (calcium voltage-gated channel subunit alpha1 G)
- KEL (Kell metallo-endopeptidase (Kell blood group))
- TBX5 (T-box transcription factor 5)
- RXRA (retinoid X receptor alpha)
- CACNA1D (calcium voltage-gated channel subunit alpha1 D)
- GJA5 (gap junction protein alpha 5)
- KCNQ1 (potassium voltage-gated channel subfamily Q member 1)
- GJA1 (gap junction protein alpha 1)
- ASPH (aspartate beta-hydroxylase)
- KCNA1 (potassium voltage-gated channel subfamily A member 1)

Gene set: abnormal atrioventricular node conduction
anomaly in the generation or transfer of cardiac electrical impulses from the atrioventricular node to the atrioventricular bundle (Mammalian Phenotype Ontology, MP_0006141)
Link: http://www.informatics.jax.org/searches/Phat.cgi?id=MP:0006141
